Gene set: TG(22:4(7Z,10Z,13Z,16Z)/o-18:0/22:4(7Z,10Z,13Z,16Z))
Species: Homo sapiens
Database: Harmonizome dataset HMDB Metabolites of Enzymes
Link: http://www.hmdb.ca/metabolites/HMDB54901
Set type: metabolite
Association: protein-metabolite associations by manual literature curation
Measurement: association by literature curation

Genes (34):
- APOA1 (apolipoprotein A1)
- APOA4 (apolipoprotein A4)
- APOA5 (apolipoprotein A5)
- APOB (apolipoprotein B)
- APOC3 (apolipoprotein C3)
- APOE (apolipoprotein E)
- CD36 (CD36 molecule (CD36 blood group))
- CEL (carboxyl ester lipase)
- CES1 (carboxylesterase 1)
- CETP (cholesteryl ester transfer protein)
- CPT1A (carnitine palmitoyltransferase 1A)
- CPT1B (carnitine palmitoyltransferase 1B)
- CPT2 (carnitine palmitoyltransferase 2)
- DGAT1 (diacylglycerol O-acyltransferase 1)
- DGAT2 (diacylglycerol O-acyltransferase 2)
- LIPA (lipase A, lysosomal acid type)
- LIPC (lipase C, hepatic type)
- LIPE (lipase E, hormone sensitive type)
- LIPF (lipase F, gastric type)
- LIPG (lipase G, endothelial type)
- LPL (lipoprotein lipase)
- MGLL (monoglyceride lipase)
- MOGAT1 (monoacylglycerol O-acyltransferase 1)
- MOGAT2 (monoacylglycerol O-acyltransferase 2)
- MOGAT3 (monoacylglycerol O-acyltransferase 3)
- MTTP (microsomal triglyceride transfer protein)
- P4HB (prolyl 4-hydroxylase subunit beta)
- PLB1 (phospholipase B1)
- PNLIP (pancreatic lipase)
- PNLIPRP1 (pancreatic lipase related protein 1)
- PNLIPRP2 (pancreatic lipase related protein 2 (gene/pseudogene))
- PNPLA3 (patatin like domain 3, 1-acylglycerol-3-phosphate O-acyltransferase)
- PNPLA4 (patatin like domain 4, phospholipase and triacylglycerol lipase)
- SLC27A1 (solute carrier family 27 member 1)
